Organism: Rattus norvegicus
Source: Alliance of Genome Resources disease annotations
Evidence codes: IEA electronic annotation

Associated genes (5):
- Sdha (succinate dehydrogenase complex flavoprotein subunit A): implicated via orthology, IEA based on SDH1 (Sce), SDHA (Hsa), SdhA (Dme)
- Sdhaf1 (succinate dehydrogenase complex assembly factor 1): implicated via orthology, IEA based on SDH6 (Sce), SDHAF1 (Hsa)
- Sdhaf3 (succinate dehydrogenase complex assembly factor 3): implicated via orthology, IEA based on SDH7 (Sce)
- Sdhb (succinate dehydrogenase complex iron sulfur subunit B): implicated via orthology, IEA based on SDHB (Hsa), SdhB (Dme)
- Sdhd (succinate dehydrogenase complex subunit D): implicated via orthology, IEA based on SDH4 (Sce), SDHD (Hsa)

Disease: mitochondrial complex II deficiency
A mitochondrial metabolism disease characterized by a highly variable phenotype. Some patients have multisystem involvement of the brain, heart, muscle, liver, and kidneys resulting in death in infancy, whereas others have only isolated cardiac or muscle involvement with onset in adulthood and normal cognition. It has material basis in homozygous or compound heterozygous mutation in the nuclear-encoded SDHA gene on chromosome 5p, the nuclear-encoded SDHAF1 gene on chromosome 19q, or the nuclear-encoded SDHD gene on chromosome 11q23.
Identifier: DOID:0060537
Synonyms: isolated mitochondrial respiratory chain complex II deficiency; isolated succinate-coenzyme Q reductase deficiency; isolated succinate-CoQ reductase deficiency; isolated succinate-ubiquinone reductase deficiency; succinate CoQ reductase deficiency
Parent terms: is a mitochondrial metabolism disease
